Gene set: MP_BRUISING
Species: Mus musculus
Database: MSigDB 2026.2.Mm, Mammalian Phenotype Ontology
Description: an injury to biological tissue in which the capillaries are damaged, allowing blood to seep into the surrounding tissue; it should not be confused with ecchymosis, though the terms are related
Exact source: MP:0009275

Members (6):
Scg5 Proc Col4a1 Rasa3 Lum Pros1
